# linear skin defects with multiple congenital anomalies 2

Organism: Mus musculus
Source: Alliance of Genome Resources disease annotations
Evidence codes: IEA electronic annotation

A linear skin defects with multiple congenital anomalies characterized by linear skin defects, microcephaly, facial dysmorphism, and other congenital anomalies that has material basis in heterozygous mutation in the COX7B gene on chromosome Xq21.1.

Associated genes (1):
- Cox7b (cytochrome c oxidase subunit 7B): implicated via orthology, IEA based on COX7B (Hsa)

Identifier: DOID:0111877
Synonyms: APLCC; COX7B-RELATED CONDITION; LSDMCA2; reticulolinear aplasia cutis congenita with microcephaly, facial dysmorphism, and other congenital anomalies
Parent terms: is a X-linked dominant disease; is a MLS syndrome; is a microcephaly; is a ectodermal dysplasia; is a Craniofacial Abnormalities
